Organism: Drosophila melanogaster
Source: Gene Ontology annotations
Aspect: molecular function
Evidence codes: IBA biological aspect of ancestor; IDA direct assay; IEA electronic annotation; IMP mutant phenotype; IPI physical interaction; NAS non-traceable author statement

Genes annotated directly (6):
- AGO3 (Argonaute 3): enables, IDA PMID:17346786; IDA PMID:20980675; IDA PMID:25049272; IDA PMID:26295961; 2 more
- armi (armitage): enables, IMP PMID:31076285; IPI with lncRNA:flam PMID:31123065; IDA PMID:31833223; IMP PMID:31833223
- aub (aubergine): enables, IDA PMID:17346786; IDA PMID:17606638; IDA (part of secondary piRNA processing) PMID:19959991; IDA PMID:20980675; 6 more
- Hel25E (Helicase at 25E): enables, IDA PMID:23141543
- Panx (Panoramix): enables, IDA PMID:26494711
- piwi (P-element induced wimpy testis): enables, IDA PMID:17346786; IDA PMID:17606638; IDA PMID:26494711; IDA PMID:31123065; 4 more

Complexes and other annotated entities (2):
- aubergine-tudor complex: enables, IDA PMID:19959991
- Rhino-Deadlock-Cutoff complex: enables, NAS PMID:24906153

GO term: piRNA binding
Binding to a piRNA, a Piwi-associated RNA, a 24- to 30-nucleotide RNA derived from repeat or complex DNA sequence elements and processed by a Dicer-independent mechanism.
Identifier: GO:0034584
Synonyms: Piwi-associated RNA binding
Parent terms: is a regulatory RNA binding
